Organism: Homo sapiens
Source: Harmonizome dataset GO Molecular Function Annotations 2025
Set type: molecular function
Association: gene-molecular function associations from curated gene annotations
Measurement: association by literature curation

Genes (36):
- ART3 (ADP-ribosyltransferase 3 (inactive))
- ART4 (ADP-ribosyltransferase 4 (inactive) (Dombrock blood group))
- ART5 (ADP-ribosyltransferase 5)
- COASY (Coenzyme A synthase)
- LACC1 (laccase domain multifunctional purine nucleosidase 1)
- LARGE1 (LARGE xylosyl- and glucuronyltransferase 1)
- LARGE2 (LARGE xylosyl- and glucuronyltransferase 2)
- NAMPT (nicotinamide phosphoribosyltransferase)
- PARP1 (poly(ADP-ribose) polymerase 1)
- PARP10 (poly(ADP-ribose) polymerase family member 10)
- PARP11 (poly(ADP-ribose) polymerase family member 11)
- PARP12 (poly(ADP-ribose) polymerase family member 12)
- PARP14 (poly(ADP-ribose) polymerase family member 14)
- PARP15 (poly(ADP-ribose) polymerase family member 15)
- PARP16 (poly(ADP-ribose) polymerase family member 16)
- PARP2 (poly(ADP-ribose) polymerase 2)
- PARP3 (poly(ADP-ribose) polymerase family member 3)
- PARP4 (poly(ADP-ribose) polymerase family member 4)
- PARP6 (poly(ADP-ribose) polymerase family member 6)
- PARP8 (poly(ADP-ribose) polymerase family member 8)
- PARP9 (poly(ADP-ribose) polymerase family member 9)
- PPY (pancreatic polypeptide)
- QPRT (quinolinate phosphoribosyltransferase)
- QTRT1 (queuine tRNA-ribosyltransferase catalytic subunit 1)
- SIRT1 (sirtuin 1)
- SIRT2 (sirtuin 2)
- SIRT3 (sirtuin 3)
- SIRT4 (sirtuin 4)
- SIRT5 (sirtuin 5)
- SIRT6 (sirtuin 6)
- TIPARP (TCDD inducible poly(ADP-ribose) polymerase)
- TNKS (tankyrase)
- TNKS2 (tankyrase 2)
- TSPAN32 (tetraspanin 32)
- UMPS (uridine monophosphate synthetase)
- ZC3HAV1 (zinc finger CCCH-type containing, antiviral 1)

Gene set: pentosyltransferase activity
Link: http://amigo.geneontology.org/amigo/term/GO:0016763
